Phenotype: Abnormal tracheal morphology
Species: Homo sapiens
Database: Human Phenotype Ontology gene annotations
Description: A structural anomaly of the trachea.
Identifier: HP:0002778
Synonyms: Abnormal trachea morphology; Abnormality of the trachea
Parent terms: is a Abnormal tracheobronchial morphology
Child terms with annotated genes: Tracheoesophageal fistula (97); Tracheal stenosis (31); Tracheomalacia (55); Tracheal calcification (5); Anomalous tracheal cartilage (4)

Genes with this phenotype in their diseases (3):
- GLMN (glomulin): Glomuvenous malformation (ORPHA:83454, very rare)
- DCHS1 (dachsous cadherin-related 1): Cerebrofacioarticular syndrome (ORPHA:314679, frequent)
- FAT4 (FAT atypical cadherin 4): Cerebrofacioarticular syndrome (ORPHA:314679, frequent)

Genes in whose patients this phenotype was looked for and not seen (1):
- FAT4 : Hennekam lymphangiectasia-lymphedema syndrome 2 (OMIM:616006, 0/13)

Further genes annotated to more specific terms (174):
FBN2, FGFR1, UBA2, LIMK1, ZEB2, TBL2, FBN1, SOX2, ORC4, BRCA2, SCUBE3, DNAJC30, DDR2, RPL5, ELN, FLNA, RAD51, CLIP2, GFRA1, WNT3, ERF, WDR26, MYCN, HDAC4, RAC1,
DHCR7, METTL27, POLR1B, IDUA, GTF2IRD1, ESAM, KCNJ10, POLR1C, PARN, BAZ1B, DKC1, NCF2, LTBP3, XRCC2, AFF4, FAAP100, EBP, NPM1, WRAP53, FREM2, FLNB, FANCA, FANCM, KIF7, POLR1A,
PRRX1, RBSN, FANCG, FANCF, RALGAPA1, RMRP, PALB2, CHD6, ACD, BMPER, UBE2T, RTEL1, TRIM2, TERT, ORC6, TBX4, CYBA, KIF22, NCF1, MGP, PAX3, ADAMTSL2, RFC2, SLC26A4, KMT2C,
SETD2, SOX9, TERC, GTF2I, FKBP6, ZNF699, SEMA3E, RET, FANCL, SNRPB, SMAD4, NOP10, VPS37D, NCF4, DDRGK1, EMC1, POLA1, WBP11, OTX2, GREB1L, FANCC, FANCI, CTC1, TYMS, NHP2,
RSPO2, GMNN, USB1, RAP1B, ZIC3, POLG, FANCB, B3GALT6, ARNT2, ERCC4, HYLS1, BUB1, COL2A1, RFWD3, SLC12A2, SOX3, CYBB, ARSL, FANCE, EXTL3, TONSL, LMBRD1, AMER1, EHMT1, BRIP1,
FGF20, FANCD2, TINF2, FGFR2, SLX4, BRCA1, MID1, WNT7A, SLC26A2, RAB3GAP2, GRIP1, HK1, MAP3K7, IDS, PDGFRB, FOXF1, HOXD13, FOXI1, MAD2L2, SCAF4, LTBP4, RAD51C, WNT9B, PROKR2, PAICS,
TRRAP, TCOF1, POLR1D, HESX1, TMEM270, MYRF, FRAS1, CEP295, USP9X, PTBP1, RNU5B-1, STX1A, CYBC1, EIF4H, ITGA8, SALL1, GTF2IRD2, PCNT, LBR, BUD23, HRAS, NOTCH3, CHD7, AHDC1
